Organism: Mus musculus
Source: Enrichr library MGI Mammalian Phenotype Level 4 2024
Set type: genes associated with a phenotype
Resource: http://www.informatics.jax.org/

Genes (16):
- C1galt1 (core 1 synthase, glycoprotein-N-acetylgalactosamine 3-beta-galactosyltransferase, 1)
- Cldn17 (claudin 17)
- Col4a1 (collagen, type IV, alpha 1)
- Col4a5 (collagen, type IV, alpha 5)
- Glis2 (GLIS family zinc finger 2)
- Gne (glucosamine (UDP-N-acetyl)-2-epimerase/N-acetylmannosamine kinase)
- Golm1 (golgi membrane protein 1)
- Inpp5e (inositol polyphosphate-5-phosphatase E)
- Lamc1 (laminin, gamma 1)
- Mas1 (MAS1 proto-oncogene, G protein-coupled receptor)
- Mks1 (MKS transition zone complex subunit 1)
- Nphp3 (nephronophthisis 3 (adolescent))
- Nphs2 (nephrosis 2, podocin)
- Rasgrp1 (RAS guanyl releasing protein 1)
- Rrm2b (ribonucleotide reductase M2 B (TP53 inducible))
- Syk (spleen tyrosine kinase)

Set: Abnormal Renal Glomerular Capsule Morphology MP:0002828
